PMC3008185__F1
Homo sapiens, Harmonizome dataset PFOCR Pathway Figure Associations 2024

Two-loop model of iADE (Pathway Figure Optical Character Recognition, )

Study: PMC3008185
Link: https://pfocr.wikipathways.org/figures/PMC3008185__F1.html
Set type: pathway
Association: protein-pathway associations extracted from figures in published literature
Measurement: association by literature curation

Genes (9):
ISG15 JAK1 JAK2 STAT1 STAT2 STAT3 TBK1 TH TRAF3
